Organism: Mus musculus
Source: Alliance of Genome Resources curated wild-type expression
Aspect: anatomical structure

Genes expressed here (6):
- Mir199a-2 (microRNA 199a-2): (TS22, RNA in situ) PMID:21643937
- Mir199a-1 (microRNA 199a-1): (TS22, RNA in situ) PMID:21643937
- Grb10 (growth factor receptor bound protein 10): (TS26, knock-in reporter) PMID:34239874
- Mir125b-1 (microRNA 125b-1): (TS22, RNA in situ) PMID:21643937
- Flna (filamin, alpha): (TS21, immunohistochemistry) PMID:20549728
- Mir125b-2 (microRNA 125b-2): (TS22, RNA in situ) PMID:21643937

Structure: atrioventricular septal complex
Identifier: EMAPA:37431
Parent terms: is a heart septum
